Disease: Transaldolase Deficiency
Species: Rattus norvegicus
Database: Rat Genome Database disease ontology annotations
Description: Transaldolase deficiency is a rare inborn error of pentose metabolism. Typical features include intrauterine growth restriction, triangular vase, loose wrinkly skin at birth, and development of progressive liver failure. Transaldolase deficiency is caused by homozygous or compound heterozygous mutation in the TALDO1 gene on chromosome 11p15. (OMIM)
Identifier: DOID:9000356
Synonyms: DEFICIENCY OF TRANSALDOLASE; Eyaid syndrome; TALDO1-RELATED CONDITION; TALDO1-RELATED DISORDERS; TALDO deficiency
Parent terms: is a carbohydrate metabolic disorder
Evidence codes: ISO sequence orthology

Genes annotated directly (1):
- Taldo1 (transaldolase 1): ISO from CTD; ISO from OMIM; ISO from ClinVar PMID:15877206
